# positive regulation of protein targeting to membrane

Organism: Homo sapiens
Source: miEAA, miRPathDB GO Biological process mature

microRNAs (2):
hsa-miR-196b-5p hsa-miR-203a-3p
